ZFP41 (ZFP41 zinc finger protein)
Homo sapiens, ChEA3 tissue library, upper GI

Content: genes co-expressed with the factor in samples of this tissue

Co-expressed genes (300):
DUS2, KCNJ4, HCAR3, FBXL19, HCG4P7, CDIPTOSP, MAZ, ZBTB45P2, RP11-104G3.2, E2F4, FKBP4, PHB1P9, AL589743.1, SLCO4A1, FAM91A1, MYLK2, RP11-27I1.4, RIOX1, TUBA1C, CSAG3, BAHD1, POLDIP2, RP11-496I2.5, ADAD2, MAFA,
AC073135.8, CICP6, FTCDNL1, NDUFV2P1, GTF2IP14, ALG1L9P, CTB-75G16.1, CKS1BP3, BMS1, ACTG1P3, KRT8P46, CTC-471F3.5, RP4-669L17.8, IFNWP19, AC068279.3, AC093724.2, ULBP2, ACTG1P10, RP11-274B21.2, XX-FW81066F1.2, RBAK-RBAKDN, GAPDHS, MTHFD1P1, LA16C-60H5.7, CPSF1P1,
KCTD11, NBEAP3, SH3BP1, PCBP2, FAM151A, CYP27B1, GALNT2, CSAG1, PRDX1P1, HCAR2, C6orf47, RP11-752G15.4, ASS1P1, FAM91A3P, LRRC37A15P, ZNF410, ZBTB32, ZBTB45P1, OPLAH, COCH, ACKR5, RAB1B, HNRNPA1P7, LY6K, CICP16,
TBC1D3B, ARHGEF25, SORD2P, STEAP3, CD101, IL9RP3, NLRP3P1, ANKRD18EP, CDRT15P1, SELENON, ULK4P2, FAM25G, RP11-475I24.9, TP53TG3D, PDPK2P, DUXAP8, TUBA3D, MYLK4, RHOBTB2, TRIM17, MAL2, SPDYE2B, RP11-435F17.3, RP11-723O4.3, CYP4F23P,
IGHE, KRT18P7, AC093616.4, SPTLC1P1, AC243587.1, HMGN2P5, RNF2P1, RP11-346M5.1, FAM110A, HNRNPA1P35, NT5C1B, LLNLF-176F2.1, SAA1, BEND3P3, RP11-79P5.3, KIAA0040, RP11-343C2.9, RP11-23J9.7, RP11-262H14.11, BMS1P3, MRPL35P3, KRT8P47, RP11-77K12.5, AC012501.3, SPDYE18,
RP11-73B2.6, OS9, LBX2, CYP19A1, CDRT15, HPD, LRRC37A6P, RP11-495P10.10, MALL, H3-7, RP11-55J15.2, MAPKBP1, SKOR1, BMS1P7, AC010547.9, FDPSP7, NBPF7P, RP11-50E11.2, ALDH3B2, CSPG4P13, ST3GAL1P1, MUC22, MYH7, CTD-2313N18.7, LDHAL6B,
PCED1B, SUV39H1, RP11-10K17.3, EIF4BP2, RP11-83J16.3, RP11-1280N14.3, BMS1P2, RP5-1065J22.4, GS1-259H13.13, UGT1A6, AC027682.1, TMEM61, CTD-2575K13.6, YTHDF3, KRT3, XXBAC-BPG181B23.6, RP11-119D9.4, RP3-465N24.5, RP11-740N7.4, RPL23AP1, ZNF705EP, CATSPERZ, C1QTNF3-AMACR, RP11-274B21.13, DUXAP9,
KRT18P60, RP11-346J10.2, AC092573.2, RAB40AL, MYADML2, RP11-192N10.2, UBE2L4, MT1X, VWFP1, NUTM2B, OR2C3, TSSK2, SLX1B, HMCN2, SPDYE2, TSSK1B, RP11-508N22.9, RP11-551L14.8, CTD-2583A14.9, TUBA3E, SAA2-SAA4, PRSS51, AC004381.8, KCNK4, CTC-250P20.2,
CSPG4P10, RBBP4P2, CACNA1S, RP11-392E22.5, CTD-2547E10.6, HNRNPA1P33, RP11-618P13.1, RP11-404P21.9, NUP210P3, AL450992.6, NEURL4, PKD1L3, MED28P7, PCBP2P1, RP11-100G15.12, HCG22, XXBAC-BPG32J3.20, ADORA1, CDK3, RP13-210D15.9, AP002884.2, RP11-690I21.3, FAM90A12, UCHL3, GPR78,
ADAM21, HCG4B, AGAP13P, CYP4F25P, AC010642.2, FAM25BP, AC018804.6, RP11-69H7.2, SAA4, UBE2L2, FMO2, RP11-403P17.5, PPP1R9B, CALML3, IFITM4P, TOMM40, TRGV2, GCSHP3, RP11-84A14.6, WHR1B, TRGV3, GPR79P, RP3-511B24.5, PRSS3, AC092835.2,
SIGLEC22P, RP11-141C7.5, RP11-885B4.2, SNX18P26, OR5BA1P, ST6GALNAC6, AC096579.13, ACOT6, SYNM, ANKRD20A17P, CLDN34, OR7E28P, OR5BK1P, OR8T1P, CH17-478G19.2, RP11-702H23.2, RP11-369J21.13, UHRF2P1, AP005242.1, KRTAP5-2, IGKJ2, RP11-403I13.9, CD99P1, PDZK1P1, AQP2,
DPYS, RP11-236F9.2, OR6E1P, PPP1R2P1, CTD-2285G11.1, AC007272.3, CTD-2331H12.5, SIGLEC6, TUBB8B, MYBPC1, CSPG4P11, TPBGL, DDIT4L, RP11-211N8.3, HMGN2P36, HMGN2P27, TRBV27, RP11-23J9.6, RP11-1036E20.7, AC007389.1, LBP, ANTXRL, CYP4A26P, RP5-1173I20.1, RP11-58C22.1
